Disease: Parasitemia
Species: Homo sapiens
Database: DisGeNET, all sources
UMLS: C0242723
Class: Disease or Syndrome

Score 0.1 to 0.3 (2):
IFNG, TNF

Score below 0.1, mostly text-mined (138):
FCGR2A IL10 IL6 IL17A HDGFL2 RN7SL263P DHFR FCGR2B G6PD IL12B FCGR2C TLR9 HAMP ATAD1 ABO CD36 CXCR3 IGHG3 IL4 RAP1A TLR4 RABGEF1 TERF2IP PERCC1 SERPINA3
ACTG1 ACTG2 AHR ANGPT1 ANGPT2 ANXA7 APOE ARG1 ATR BSG TSPO CASP1 CD9 CD14 CD28 CD34 CD40 CD44 CD81 CTSC CHRM3 ERCC8 CLU CCR5 COL4A5
CRP CSF2 CSH1 CSH2 CYP2B6 CD55 EIF5A FCGR3A FCGR3B FLT3LG HBB HIF1A HLA-B HSD11B1 HSPA9 HTN3 ICAM1 IDE IFNA1 IFNA13 IL1A IL1B CXCL10 LTA LY6E
MECP2 MIF MPO MT-CO1 MVD MYD88 PNP PRKN PIK3CG PKLR PLXNA2 RAG1 RAG2 RAP2A RPS12 CCL2 SEA SMN1 SMN2 SMPD1 TRBV20OR9-2 TLR2 TM7SF2 TP53 VEGFA
ADAM7 RECQL4 FHL5 ABCB6 TLR6 TNFSF13B TMED2 TPPP CHP1 SLCO2B1 ACOT7 METAP1 PPP1R14B B3GAT1 ICOS UBAP1 IL23A IL17D ENOSF1 VPS11 MYDGF MUL1 DNAJC5 PDCD1LG2 SLC2A10
SYVN1 IL17RC HAVCR2 DBA2 NLRP3 NRSN1 ERFE CBLL2 IL27 ACTBL2 POTEKP POTEM H3P19
